GO0045945 positive regulation of transcription from rna polymerase iii promoter
Homo sapiens, miEAA, miRWalk GO mature

microRNAs (33):
- hsa-miR-331-3p
- hsa-miR-181b-5p
- hsa-miR-488-5p
- hsa-miR-27b-3p
- hsa-let-7b-5p
- hsa-miR-199b-5p
- hsa-miR-1-3p
- hsa-miR-99b-5p
- hsa-miR-27a-3p
- hsa-miR-559
- hsa-miR-16-5p
- hsa-miR-548d-3p
- hsa-miR-24-3p
- hsa-miR-877-5p
- hsa-miR-326
- hsa-miR-100-5p
- hsa-miR-99a-5p
- hsa-miR-335-5p
- hsa-miR-125b-5p
- hsa-miR-1226-3p
- hsa-miR-124-3p
- hsa-miR-138-5p
- hsa-miR-423-5p
- hsa-miR-193a-5p
- hsa-miR-1296-5p
- hsa-miR-205-5p
- hsa-miR-125a-5p
- hsa-miR-199a-5p
- hsa-miR-744-5p
- hsa-miR-21-5p
- hsa-miR-615-3p
- hsa-miR-185-5p
- hsa-miR-144-3p
